positive regulation of type IIa hypersensitivity
Mus musculus, miEAA, miRPathDB GO Biological process mature

microRNAs (6):
- mmu-miR-148a-3p
- mmu-miR-148b-3p
- mmu-miR-152-3p
- mmu-miR-1960
- mmu-miR-378a-3p
- mmu-miR-509-5p
